GO term: pointed-end actin filament capping
Species: Mus musculus
Database: Gene Ontology annotations
Description: The binding of a protein or protein complex to the pointed (or minus) end of an actin filament, thus preventing the addition, exchange or removal of further actin subunits.
Identifier: GO:0051694
Synonyms: minus-end actin filament capping activity; minus-end F-actin capping activity; pointed-end actin capping activity; pointed-end F-actin capping activity
Parent terms: is a actin filament capping
Aspect: biological process
Evidence codes: IEA electronic annotation; ISO sequence orthology

Genes annotated directly (1):
- Tmod3 (tropomodulin 3): acts upstream of or within, ISO | involved in, IEA

Genes annotated directly: involved in, IEA (6):
- Lmod1 (leiomodin 1 (smooth muscle))
- Lmod2 (leiomodin 2 (cardiac))
- Lmod3 (leiomodin 3 (fetal))
- Tmod1 (tropomodulin 1)
- Tmod2 (tropomodulin 2)
- Tmod4 (tropomodulin 4)
